Organism: Homo sapiens
Source: Enrichr library lncHUB lncRNA Co-Expression
Set type: genes whose expression correlates most with the named gene across public RNA-seq samples
Resource: https://amp.pharm.mssm.edu/lnchub/

Genes (100):
- ADGRL1 (adhesion G protein-coupled receptor L1)
- APBA2 (amyloid beta precursor protein binding family A member 2)
- ASPNAT (aspartate N-acetyltransferase)
- ATAT1 (alpha tubulin acetyltransferase 1)
- ATP1B2 (ATPase Na+/K+ transporting subunit beta 2)
- B4GALNT4 (beta-1,4-N-acetyl-galactosaminyltransferase 4)
- BAALC (BAALC binder of MAP3K1 and KLF4)
- CADM4 (cell adhesion molecule 4)
- CASTOR3P (CASTOR family member 3, pseudogene)
- CERS1 (ceramide synthase 1)
- CHST10 (carbohydrate sulfotransferase 10)
- CSPG5 (chondroitin sulfate proteoglycan 5)
- CTNNA2 (catenin alpha 2)
- CTNND2 (catenin delta 2)
- DCLK2 (doublecortin like kinase 2)
- DLGAP3 (DLG associated protein 3)
- DMWD (DM1 locus, WD repeat containing)
- DTNA (dystrobrevin alpha)
- FAM107A (family with sequence similarity 107 member A)
- FAM171A2 (family with sequence similarity 171 member A2)
- FAM181A (family with sequence similarity 181 member A)
- FAM181B (family with sequence similarity 181 member B)
- FAM229B (family with sequence similarity 229 member B)
- FAM90A26 (family with sequence similarity 90 member A26)
- FEZ1 (fasciculation and elongation protein zeta 1)
- FMN2 (formin 2)
- GDF1 (growth differentiation factor 1)
- GFAP (glial fibrillary acidic protein)
- GPM6A (glycoprotein M6A)
- GPM6B (glycoprotein M6B)
- GPR173 (G protein-coupled receptor 173)
- GPR37L1 (G protein-coupled receptor 37 like 1)
- GPRC5B (G protein-coupled receptor class C group 5 member B)
- GRIK4 (glutamate ionotropic receptor kainate type subunit 4)
- HEPACAM (hepatic and glial cell adhesion molecule)
- HEPN1 (hepatocellular carcinoma, down-regulated 1)
- IL17D (interleukin 17D)
- KCNJ10 (potassium inwardly rectifying channel subfamily J member 10)
- LIX1 (limb and CNS expressed 1)
- MAGED4 (MAGE family member D4)
- MAGED4B (MAGE family member D4B)
- MAPK8IP1 (mitogen-activated protein kinase 8 interacting protein 1)
- METRN (meteorin, glial cell differentiation regulator)
- MIR9-1HG (MIR9-1 host gene)
- MLC1 (modulator of VRAC current 1)
- MSI1 (musashi RNA binding protein 1)
- NIM1K (NIM1 serine/threonine protein kinase)
- NKAIN4 (sodium/potassium transporting ATPase interacting 4)
- NPAS3 (neuronal PAS domain protein 3)
- PCDHGA1 (protocadherin gamma subfamily A, 1)
- PCDHGA10 (protocadherin gamma subfamily A, 10)
- PCDHGA11 (protocadherin gamma subfamily A, 11)
- PCDHGA2 (protocadherin gamma subfamily A, 2)
- PCDHGA3 (protocadherin gamma subfamily A, 3)
- PCDHGA4 (protocadherin gamma subfamily A, 4)
- PCDHGA5 (protocadherin gamma subfamily A, 5)
- PCDHGA6 (protocadherin gamma subfamily A, 6)
- PCDHGA7 (protocadherin gamma subfamily A, 7)
- PCDHGA8 (protocadherin gamma subfamily A, 8)
- PCDHGA9 (protocadherin gamma subfamily A, 9)
- PCDHGB1 (protocadherin gamma subfamily B, 1)
- PCDHGB2 (protocadherin gamma subfamily B, 2)
- PCDHGB3 (protocadherin gamma subfamily B, 3)
- PCDHGB4 (protocadherin gamma subfamily B, 4)
- PCDHGB5 (protocadherin gamma subfamily B, 5)
- PCDHGB6 (protocadherin gamma subfamily B, 6)
- PCDHGB7 (protocadherin gamma subfamily B, 7)
- PCDHGC4 (protocadherin gamma subfamily C, 4)
- PCDHGC5 (protocadherin gamma subfamily C, 5)
- PCYT1B (phosphate cytidylyltransferase 1B, choline)
- PEA15 (proliferation and apoptosis adaptor protein 15)
- PLEKHB1 (pleckstrin homology domain containing B1)
- PPP2R2B (protein phosphatase 2 regulatory subunit Bbeta)
- PSAT1 (phosphoserine aminotransferase 1)
- PURG (purine rich element binding protein G)
- RAB41 (RAB41, member RAS oncogene family)
- RFX4 (regulatory factor X4)
- RGMA (repulsive guidance molecule BMP co-receptor a)
- RND2 (Rho family GTPase 2)
- SALL2 (spalt like transcription factor 2)
- SCHIP1 (schwannomin interacting protein 1)
- SFXN5 (sideroflexin 5)
- SLC1A3 (solute carrier family 1 member 3)
- SLC25A26 (solute carrier family 25 member 26)
- SLC25A53 (solute carrier family 25 member 53)
- SMARCD3 (SWI/SNF related BAF chromatin remodeling complex subunit D3)
- SNN (stannin)
- SNRPD2 (small nuclear ribonucleoprotein D2 polypeptide)
- SPACDR (sperm acrosome developmental regulator)
- SRGAP3 (SLIT-ROBO Rho GTPase activating protein 3)
- SYT11 (synaptotagmin 11)
- TAFA5 (TAFA chemokine like family member 5)
- TSC22D4 (TSC22 domain family member 4)
- TTYH1 (tweety family member 1)
- TUBB2B (tubulin beta 2B class IIb)
- VAX2 (ventral anterior homeobox 2)
- VN1R2 (vomeronasal 1 receptor 2)
- WFDC2 (WAP four-disulfide core domain 2)
- WNT7A (Wnt family member 7A)
- ZNF853 (zinc finger protein 853)

Gene set: LINC00620
